negative regulation of endothelin production
Mus musculus, Gene Ontology annotations

Any process that stops, prevents or reduces the frequency, rate or extent of endothelin production.

Identifier: GO:1904471
Synonyms: down regulation of endothelin secretion; down-regulation of endothelin secretion; downregulation of endothelin secretion
Parent terms: is a negative regulation of cytokine production; is a regulation of endothelin production
Regulates: negatively regulates endothelin production
Aspect: biological process
Evidence codes: IEA electronic annotation; ISO sequence orthology

Genes annotated directly (2):
- Ptger2 (prostaglandin E receptor 2 (subtype EP2)): involved in, ISO; IEA
- Ptger4 (prostaglandin E receptor 4 (subtype EP4)): involved in, ISO
